Organism: Candidozyma auris
Source: Gene Ontology annotations
Aspect: cellular component
Evidence codes: IEA electronic annotation

Genes annotated directly (1):
- B9J08_002403: part of, IEA

GO term: TACC/TOG complex
A protein complex that contains the transforming acidic coiled coil (TACC) protein and the TOG protein (Mia1p/Alp7p and Alp14, respectively, in fission yeast), and is involved in microtubule array remodeling as cells progress through the cell cycle. The TACC/TOG complex is conserved in eukaryotes, associates with microtubules, and shuttles between the nucleus and the cytoplasm during interphase.
Identifier: GO:0070850
Parent terms: is a intracellular protein-containing complex
